Organism: Homo sapiens
Source: Gene Ontology annotations
Aspect: biological process
Evidence codes: IBA biological aspect of ancestor; IDA direct assay; IEA electronic annotation; ISS sequence or structural similarity

Genes annotated directly (2):
- ZNF609 (zinc finger protein 609): involved in, IDA PMID:28344082; IEA
- KLHL41 (kelch like family member 41): involved in, ISS; IBA; IEA

Further genes annotated to more specific terms (17):
ATF2 GATA6 KCNA5 MALAT1 MEGF10 MEIS2 MIR1-1 MIR10A MIR133A1 MIR133B MIR134 MIR199A1 MIR204 MIR499A MSTN PPARD SOX15

GO term: regulation of myoblast proliferation
Any process that modulates the frequency, rate or extent of myoblast proliferation.
Identifier: GO:2000291
Parent terms: is a regulation of cell population proliferation
Regulates: regulates myoblast proliferation
Child terms with annotated genes: regulation of cardiac muscle myoblast proliferation (7); positive regulation of myoblast proliferation (9); negative regulation of myoblast proliferation (8)
